Gene set: PMC6461621-41467 2019 9634 MOESM4 ESM.xlsx-Table S1f-Differentially Expressed TGFbeta Target Genes Downregulated In TFEB S142A Mutant Tumor Over Vector FDRp 0 05 TFEB
Species: Homo sapiens
Database: Enrichr library Rummagene transcription factors
Study: PMC6461621
Set type: gene sets mined from supplementary tables of open-access papers
Resource: https://rummagene.com/

Genes (25):
BGN, CITED2, COL5A1, FAP, FOXH1, GDF1, GDF15, GDF9, GSC, HRAS, IL6, IRF7, JUND, MAP4K1, MAPK10, MAPK12, NKX2-5, PITX2, RRAS, RUNX2, SMAD6, TLL1, TLX2, VASN, VDR
